# intracellular cholesterol transport

Organism: Xenopus laevis
Source: Gene Ontology annotations
Aspect: biological process
Evidence codes: IEA electronic annotation; ISS sequence or structural similarity

The directed movement of cholesterol, cholest-5-en-3-beta-ol, within cells.

Genes annotated directly (1):
- star.L (steroidogenic acute regulatory protein L homeolog): acts upstream of or within, ISS

Genes annotated directly: acts upstream of or within, IEA (5):
- npc2.L (Niemann-Pick disease, type C2 L homeolog)
- npc2.S (Niemann-Pick disease, type C2 S homeolog)
- relch.L (RAB11 binding and LisH L homeolog)
- relch.S (RAB11 binding and LisH S homeolog)
- stard4.L (StAR related lipid transfer domain containing 4 L homeolog)

Identifier: GO:0032367
Parent terms: is a cholesterol transport; is a intracellular sterol transport
